Set: NFKB CHIPCHIP YOUNG 4FACTORS
Species: Homo sapiens
Database: SignatureDB (Staudt laboratory)

Genes (37):
APBB1IP, AQP9, ARHGEF2, ASH1L, BCL2A1, MAIP1, C3, CCL3, CCL4, CCNL1, CCRL2, CD55, CD69, CREB1, DBI, EMP3, FLOT1, GADD45B, GPX1, GYPC, HSP90AB1, ICAM1, IL36G, IL2RG, MAN2B1, NECAP2, NFKB2, OAS3, P4HA1, PIGV, PPP1R15B, SMPD1, TAPBP, TIMP1, TNF, TRAF1, WBP4
